Organism: Danio rerio
Source: Gene Ontology annotations
Aspect: biological process
Evidence codes: IBA biological aspect of ancestor

Genes annotated directly (1):
- srgn (serglycin): involved in, IBA

GO term: maintenance of protease location in mast cell secretory granule
A process in which a protease is maintained in a secretory granule in a mast cell and prevented from moving elsewhere.
Identifier: GO:0033373
Synonyms: mast cell protease retention
Parent terms: is a maintenance of protein location in mast cell secretory granule; part of protease localization to mast cell secretory granule
